poly(A)-specific ribonuclease activity
Drosophila melanogaster, Gene Ontology annotations

Catalysis of the exonucleolytic cleavage of poly(A) to 5'-AMP.

Identifier: GO:0004535
Synonyms: poly(A)-specific RNase activity
Parent terms: is a 3'-5'-RNA exonuclease activity
Aspect: molecular function
Evidence codes: EXP inferred from experiment; IBA biological aspect of ancestor; IDA direct assay; IEA electronic annotation; ISS sequence or structural similarity; NAS non-traceable author statement

Genes annotated directly (5):
- CG31759 (uncharacterized protein): enables, ISS; IBA; IEA
- cu (curled): enables, IBA
- PAN2 (Poly(A)-binding protein-dependent poly(A) ribonuclease 2): enables, EXP PMID:24880343; IEA; ISS
- Pop2 (Pop2): enables, IDA PMID:15215893; IDA PMID:36951092; IEA; IBA
- twin (twin): enables, IDA PMID:15215893; IDA PMID:36951092; IEA; IBA

Complexes and other annotated entities (1):
- CCR4-NOT mRNA deadenylase complex: enables, NAS PMID:37824062
